Set: MP:0008346 increased gamma-delta T cell number
Species: Mus musculus
Database: Enrichr library MGI Mammalian Phenotype 2017
Set type: genes associated with a phenotype

Genes (23):
- Ccr9 (C-C motif chemokine receptor 9)
- Adgrb1 (adhesion G protein-coupled receptor B1)
- Ap4e1 (adaptor-related protein complex AP-4, epsilon 1)
- Atp11a (ATPase, class VI, type 11A)
- Bcl11a (BCL11 transcription factor A)
- Cxcr2 (C-X-C motif chemokine receptor 2)
- Dnase1l2 (deoxyribonuclease 1-like 2)
- Fas (Fas cell surface death receptor)
- Gmds (GDP-mannose 4, 6-dehydratase)
- Ikzf1 (IKAROS family zinc finger 1)
- Il17ra (interleukin 17 receptor A)
- Mkrn2 (makorin, ring finger protein, 2)
- Nxn (nucleoredoxin)
- Id3 (inhibitor of DNA binding 3)
- Pepd (peptidase D)
- Pld3 (phospholipase D family member 3)
- Ptcra (pre T cell antigen receptor alpha)
- Pycr2 (pyrroline-5-carboxylate reductase family, member 2)
- Rhoh (ras homolog family member H)
- Sh3bgrl3 (SH3 domain binding glutamic acid-rich protein-like 3)
- Tcra (T cell receptor alpha chain)
- Traf3ip3 (TRAF3 interacting protein 3)
- Tuft1 (tuftelin 1)
